microRNA: rno-miR-466b-5p
Species: Rattus norvegicus
Database: miRDB v6.0
Method: targets predicted by MirTarget, scored from 50 to 100; a score above 80 is most likely real

Predicted targets, score 80 to 90 (42):
Acot4 Acsl4 Atp2b3 Atrn Bcor Bicdl1 Bltp3b Camta1 Cfap52 Dnmt1 Enpp5 Fzd10 Gabra2 Gimap9 Glyatl1 Gng10 Hexim1 Luc7l3 Mixl1 Mycbp Nek8 Nfat5 Nlgn3 Nphs1 Nsd1
Olfml2a Papola Phf20l1 Pign Pnma2 Pogk Rab7a Robo2 Sptlc2 Stox2 Tbx4 Tex47 Tram1l1 Trim10 Tspan18 Wdr86 Zfand3

Predicted targets, score 90 to 100 (36):
Cat, Cd99l2, Dusp7, Ecel1, Elovl6, Enpp2, Fam110c, Fech, Fzd4, Gabrb3, Ggact, Gpm6a, Gria3, Has2, Igsf11, Kcnq3, Klf6, Lhfpl6, Mmp20, Mobp, Nmnat1, P2rx3, Ppp1r12b, Prc1, Rab9b,
Rock2, Rspo1, Slc44a1, Ssbp4, Stard8, Taf2, Tmem132b, Triobp, Usp25, Wscd1, Zfp91

Transcript models since retired from RefSeq, score 80 or more (1):
- NM_001109308
